# PD229545

Organism: Homo sapiens
Source: Probes & Drugs

Targets (14):
- ALDH1A1 (aldehyde dehydrogenase 1 family member A1): biochemical pActivity 6.9
- FBXO3 (F-box protein 3): biochemical pActivity 4.9
- FFP: biochemical pActivity 5.55
- HPGD (15-hydroxyprostaglandin dehydrogenase): biochemical pActivity 4.5
- HSP90AA1 (heat shock protein 90 alpha family class A member 1): biochemical pActivity 4.73
- KMT2A (lysine methyltransferase 2A): biochemical pActivity 5.2
- LMNA (lamin A/C): biochemical pActivity 4.9
- MAPT (microtubule associated protein tau): biochemical pActivity 4.75
- MEN1 (menin 1): biochemical pActivity 4.93
- NPSR1 (neuropeptide S receptor 1): biochemical pActivity 5.0
- PF3D7_1443900: biochemical pActivity 4.96
- PKM (pyruvate kinase M1/2): biochemical pActivity 5.6
- RORC (RAR related orphan receptor C): biochemical pActivity 4.45
- TGR: biochemical pActivity 5.55
